Relations of Homo sapiens ESR1 in curated interaction databases, through Pathway Commons (part 3 of 4)

ESR1 interacts with MYH14 (IntAct/BioGRID) [PMID 21182205, 25604459]; MYH6 (BioGRID) [PMID 29187741]; MYH9 (IntAct/BioGRID) [PMID 21182205, 25604459]; MYL12A (IntAct/BioGRID) [PMID 31527615]; MYL6 (IntAct/BioGRID) [PMID 20308691, 21182205, 21217774]; MYL6B (IntAct/BioGRID) [PMID 21182205]; MYLK2 (IntAct/BioGRID) [PMID 21182203, 21182205, 25604459, 31527615]; MYO18A (IntAct/BioGRID) [PMID 34591612]; MYO19 (IntAct/BioGRID) [PMID 34591612]; MYO1B (IntAct/BioGRID) [PMID 21182205]; MYO1C (IntAct/BioGRID) [PMID 20308691, 21182205]; MYO5A (IntAct/BioGRID) [PMID 31527615, 34591612]; MYO6 (IntAct/BioGRID) [PMID 21182205, 34591612]; MYOD1 (BioGRID) [PMID 18765668]; MYOF (IntAct/BioGRID) [PMID 31527615]; N4BP3 (IntAct/BioGRID) [PMID 31527615]; NACA (IntAct/BioGRID) [PMID 31527615]; NACC1 (BioGRID) [PMID 23403292]; NAP1L1 (IntAct/BioGRID) [PMID 23403292, 31527615, 33731348]; NAP1L4 (IntAct/BioGRID) [PMID 20348541, 31527615]; NAT10 (IntAct/BioGRID) [PMID 21182205, 26487511, 33731348]; NBN (IntAct/BioGRID) [PMID 31527615]; NBPF26 (IntAct/BioGRID) [PMID 31527615]; NBR2 (BIND) [PMID 15304487]; NCAM1 (BIND) [PMID 15808510].
ESR1 interacts with NCAM2 (BIND) [PMID 15304487, 15345050, 16009131]; NCAPD2 (IntAct/BioGRID) [PMID 26166704, 31527615]; NCAPD3 (IntAct/BioGRID) [PMID 26166704, 31527615]; NCAPG (BioGRID) [PMID 26166704]; NCAPG2 (BioGRID) [PMID 26166704]; NCAPH (BioGRID) [PMID 26166704]; NCAPH2 (BioGRID) [PMID 26166704]; NCBP2 (IntAct/BioGRID) [PMID 31527615]; NCCRP1 (IntAct/BioGRID) [PMID 21182205]; NCKAP1 (IntAct/BioGRID) [PMID 31527615]; NCL (IntAct/BioGRID) [PMID 20348541, 21182205, 33731348]; NCOA1 (BIND/IntAct/BioGRID/HPRD) [PMID 9121466, 9192892, 9192902, 9259327, 9427757, 9773983 and 30 more]; NCOA2 (BIND/IntAct/DIP/BioGRID/HPRD) [PMID 9192892, 9338790, 9430642, 9774463, 9875847, 10706629 and 16 more]; NCOA3 (BIND/IntAct/BioGRID/HPRD) [PMID 9192892, 9346901, 9765300, 10490106, 11050174, 11353774 and 26 more]; NCOA4 (BioGRID) [PMID 9892017]; NCOA5 (IntAct) [PMID 11113208]; NCOA6 (IntAct/BioGRID/HPRD) [PMID 10567404, 10681503, 10866662, 11773444, 16794079, 26487511]; NCOA7 (BioGRID/HPRD) [PMID 9259327, 11971969]; NCOR1 (BIND/IntAct/BioGRID/HPRD) [PMID 12145334, 12738788, 16469706, 17400812, 21182203, 24051437]; NCOR2 (BIND/BioGRID/HPRD) [PMID 9171229, 9702189, 12738788, 14715875, 20392877, 23403292]; NDC80 (BioGRID) [PMID 26389696]; NDE1 (IntAct/BioGRID) [PMID 31527615]; NDRG2 (IntAct) [PMID 21217774]; NDUFA10 (IntAct/BioGRID) [PMID 31527615]; NDUFA12 (IntAct/BioGRID) [PMID 31527615].
ESR1 interacts with NDUFA13 (IntAct/BioGRID) [PMID 31527615]; NDUFA7 (IntAct/BioGRID) [PMID 31527615]; NDUFA8 (IntAct/BioGRID) [PMID 31527615]; NDUFA9 (IntAct/BioGRID) [PMID 31527615]; NDUFB3 (IntAct/BioGRID) [PMID 31527615]; NDUFB4 (IntAct/BioGRID) [PMID 31527615]; NDUFB9 (IntAct/BioGRID) [PMID 31527615]; NDUFS1 (IntAct/BioGRID) [PMID 31527615]; NDUFS2 (IntAct/BioGRID) [PMID 31527615]; NDUFS3 (IntAct/BioGRID) [PMID 31527615]; NDUFS4 (IntAct/BioGRID) [PMID 31527615]; NDUFS5 (IntAct/BioGRID) [PMID 31527615]; NDUFS7 (IntAct/BioGRID) [PMID 31527615]; NDUFS8 (IntAct/BioGRID) [PMID 31527615]; NDUFV1 (IntAct/BioGRID) [PMID 31527615]; NDUFV2 (IntAct/BioGRID) [PMID 31527615]; NEBL (IntAct/BioGRID) [PMID 31527615]; NEK8 (BIND) [PMID 15304487]; NELFB (BioGRID) [PMID 15342491]; NEPRO (IntAct/BioGRID) [PMID 31527615]; NET1 (IntAct/BioGRID) [PMID 31527615]; NFATC2 (IntAct/BioGRID) [PMID 31527615]; NFIB (IntAct/BioGRID) [PMID 31527615]; NFKB1 (HPRD) [PMID 7651415]; NFKB2 (IntAct) [PMID 25604459].
ESR1 interacts with NFRKB (IntAct/BioGRID) [PMID 31527615]; NFS1 (BioGRID) [PMID 23403292]; NFX1 (IntAct/BioGRID) [PMID 31527615]; NFYA (BioGRID) [PMID 26487511]; NGDN (IntAct/BioGRID) [PMID 31527615]; NHERF2 (IntAct/BioGRID) [PMID 31527615]; NHP2 (IntAct/BioGRID) [PMID 31527615]; NHSL3 (IntAct/BioGRID) [PMID 31527615]; NIFK (IntAct/BioGRID) [PMID 31527615]; NIP7 (IntAct/BioGRID) [PMID 31527615]; NIPBL (IntAct/BioGRID) [PMID 31527615]; NKAP (IntAct/BioGRID) [PMID 31527615]; NKRF (IntAct/BioGRID) [PMID 31527615]; NME2 (IntAct/BioGRID) [PMID 23576398, 31527615]; NME3 (IntAct/BioGRID) [PMID 31527615]; NMT1 (IntAct/BioGRID) [PMID 31527615]; NMT2 (IntAct/BioGRID) [PMID 31527615]; NOA1 (IntAct/BioGRID) [PMID 31527615]; NOC2L (IntAct/BioGRID) [PMID 31527615]; NOC3L (IntAct/BioGRID) [PMID 31527615]; NOC4L (IntAct/BioGRID) [PMID 31527615]; NOL10 (IntAct/BioGRID) [PMID 31527615]; NOL11 (IntAct/BioGRID) [PMID 31527615]; NOL6 (IntAct/BioGRID) [PMID 31527615]; NOL7 (IntAct/BioGRID) [PMID 31527615].
ESR1 interacts with NOL8 (IntAct/BioGRID) [PMID 31527615]; NOL9 (IntAct/BioGRID) [PMID 31527615]; NOM1 (IntAct/BioGRID) [PMID 31527615]; NOMO1 (IntAct/BioGRID) [PMID 31527615]; NONO (IntAct/BioGRID) [PMID 20348541, 25604459, 31527615, 33731348]; NOP10 (IntAct/BioGRID) [PMID 31527615]; NOP14 (IntAct/BioGRID) [PMID 31527615]; NOP16 (IntAct/BioGRID) [PMID 31527615]; NOP2 (IntAct/BioGRID) [PMID 21182205, 33731348]; NOP53 (IntAct/BioGRID) [PMID 31527615]; NOP56 (IntAct/BioGRID) [PMID 21182205]; NOP58 (IntAct/BioGRID) [PMID 21182205]; NOS3 (IntAct/DIP) [PMID 17921256]; NPM1 (IntAct/BioGRID) [PMID 20308691, 20348541, 21182205, 33731348]; NPM3 (IntAct/BioGRID) [PMID 31527615]; NPPA (BioGRID/HPRD) [PMID 15604093]; NPRL3 (BIND) [PMID 15345050]; NR0B1 (HPRD) [PMID 11053406]; NR0B2 (BioGRID/HPRD) [PMID 9773978, 11861507]; NR1H4 (IntAct/BioGRID/HPRD) [PMID 17333335, 25675114]; NR1I3 (IntAct/BioGRID) [PMID 31527615]; NR2C1 (IntAct/BioGRID/HPRD) [PMID 12093804]; NR2C2 (BioGRID/HPRD) [PMID 11844790]; NR2F1 (DIP/BioGRID/HPRD) [PMID 9395481, 12093745]; NR2F2 (BioGRID) [PMID 23403292].
ESR1 interacts with NR2F6 (BioGRID/HPRD) [PMID 10713182]; NRAS (IntAct/BioGRID) [PMID 31527615]; NRDE2 (IntAct/BioGRID) [PMID 31527615]; NRIP1 (BIND/IntAct/BioGRID/HPRD) [PMID 7641693, 8887632, 9115274, 9192902, 9774463, 15304487 and 8 more]; NSA2 (IntAct/BioGRID) [PMID 31527615]; NSD1 (IntAct/BioGRID/HPRD) [PMID 9628876, 23975195, 31527615]; NSD2 (IntAct/BioGRID) [PMID 24101509, 31527615]; NSD3 (IntAct/BioGRID) [PMID 25640309, 31527615]; NSF (IntAct/BioGRID) [PMID 20348541, 31527615]; NSUN4 (IntAct/BioGRID) [PMID 31527615]; NSUN5 (IntAct/BioGRID) [PMID 31527615]; NT5C2 (BioGRID) [PMID 33731348]; NT5E (IntAct/BioGRID) [PMID 31527615]; NTHL1 (IntAct/BioGRID) [PMID 31527615]; NTPCR (IntAct/BioGRID) [PMID 31527615]; NUAK1 (IntAct/BioGRID) [PMID 34591612]; NUDT21 (BioGRID) [PMID 20348541]; NUFIP2 (IntAct/BioGRID) [PMID 31527615]; NUMA1 (IntAct/BioGRID) [PMID 21182205]; NUMB (IntAct/BioGRID) [PMID 31527615]; NUMBL (IntAct/BioGRID) [PMID 31527615]; NUP153 (IntAct/BioGRID) [PMID 21182205]; NUP35 (IntAct/BioGRID) [PMID 31527615]; NUP37 (IntAct/BioGRID) [PMID 31527615]; NUP62 (IntAct/BioGRID) [PMID 31527615].
ESR1 interacts with NUP98 (BIND) [PMID 15808510]; NUPR1 (BIND) [PMID 15345050]; NUSAP1 (IntAct/BioGRID) [PMID 31527615]; NXF1 (IntAct/BioGRID) [PMID 31527615]; ODF2 (IntAct/BioGRID) [PMID 31527615]; OGDH (IntAct/BioGRID) [PMID 34591612]; OGT (IntAct/BioGRID) [PMID 31527615]; OLA1 (IntAct/BioGRID) [PMID 31527615]; ORAI1 (IntAct/BioGRID) [PMID 31527615]; ORC1 (IntAct/BioGRID) [PMID 31527615]; ORC3 (IntAct/BioGRID) [PMID 31527615]; ORC4 (IntAct/BioGRID) [PMID 31527615]; ORC5 (IntAct/BioGRID) [PMID 31527615]; ORMDL1 (IntAct/BioGRID) [PMID 31527615]; OS9 (IntAct/BioGRID) [PMID 31527615]; OSBPL8 (IntAct/BioGRID) [PMID 31527615]; OSGEPL1 (BIND) [PMID 15345050]; OSTC (IntAct/BioGRID) [PMID 31527615]; OTUB1 (BioGRID) [PMID 19383985]; OTUD4 (IntAct/BioGRID) [PMID 31527615, 33731348]; OTUD7B (BioGRID) [PMID 34035221]; P4HA1 (IntAct/BioGRID) [PMID 31527615]; P4HB (IntAct/BioGRID) [PMID 20348541, 31527615]; PA2G4 (IntAct/BioGRID) [PMID 20348541, 31527615]; PABPC1 (IntAct/BioGRID) [PMID 21182205, 33731348].
ESR1 interacts with PABPC1L (IntAct) [PMID 25604459]; PABPC3 (IntAct) [PMID 25604459]; PABPC4 (IntAct/BioGRID) [PMID 31527615, 33731348]; PABPC5 (IntAct) [PMID 21182203]; PACSIN3 (IntAct/BioGRID) [PMID 31527615]; PAGR1 (IntAct/BioGRID) [PMID 19039327]; PAK1 (BioGRID/HPRD) [PMID 12374744, 16452229]; PAK1IP1 (IntAct/BioGRID) [PMID 31527615]; PAK6 (BioGRID/HPRD) [PMID 11773441]; PALM3 (IntAct/BioGRID) [PMID 31527615]; PARD3 (IntAct/BioGRID) [PMID 31527615]; PARD6B (IntAct/BioGRID) [PMID 31527615]; PARN (IntAct/BioGRID) [PMID 23403292, 31527615]; PARP1 (IntAct/BioGRID) [PMID 16794079, 21182205]; PARP2 (IntAct/BioGRID) [PMID 31527615]; PATJ (IntAct/BioGRID) [PMID 31527615]; PATZ1 (BioGRID) [PMID 26389696]; PAXBP1 (BIND/IntAct/BioGRID) [PMID 15304487, 15345050, 16009131, 31527615]; PBK (BIND) [PMID 15808510]; PBRM1 (IntAct/BioGRID) [PMID 31527615]; PBX1 (BioGRID) [PMID 28336670]; PBXIP1 (IntAct/DIP/BioGRID) [PMID 17043237, 31527615]; PC (BIND) [PMID 15808510]; PCBP1 (BIND/BioGRID) [PMID 15345050, 33731348]; PCBP2 (BioGRID) [PMID 33731348].
ESR1 interacts with PCDHB7 (IntAct/BioGRID) [PMID 31527615]; PCF11 (IntAct/BioGRID) [PMID 31527615]; PCID2 (IntAct/BioGRID) [PMID 31527615]; PCM1 (IntAct/BioGRID) [PMID 34591612]; PCNP (IntAct/BioGRID) [PMID 31527615]; PCNX3 (IntAct/BioGRID) [PMID 31527615]; PDCD11 (IntAct/BioGRID) [PMID 31527615]; PDCD6 (IntAct/BioGRID) [PMID 31527615]; PDCD7 (IntAct/BioGRID) [PMID 31527615]; PDIA3 (BioGRID) [PMID 20348541]; PDIA6 (IntAct/BioGRID) [PMID 25604459, 31527615, 33731348]; PDK3 (IntAct/BioGRID) [PMID 31527615]; PDLIM1 (BioGRID) [PMID 19117995]; PDLIM2 (IntAct/BioGRID) [PMID 31527615]; PDLIM7 (IntAct/BioGRID) [PMID 31527615]; PDS5A (IntAct/BioGRID) [PMID 31527615]; PDZK1 (BioGRID) [PMID 31527615]; PDZK1P1 (IntAct) [PMID 31527615]; PELP1 (IntAct/BioGRID) [PMID 11481323, 14963108, 21182205, 36351913]; PENK (BIND) [PMID 15808510]; PES1 (IntAct/BioGRID) [PMID 31527615]; PFKFB2 (BioGRID) [PMID 33731348]; PFKFB3 (BioGRID) [PMID 33731348]; PFKL (IntAct/BioGRID) [PMID 31527615]; PFKP (IntAct/BioGRID) [PMID 31527615].
ESR1 interacts with PFN1 (IntAct/BioGRID) [PMID 23576398]; PGAM5 (IntAct/BioGRID) [PMID 21182205]; PGAP6 (BIND) [PMID 15345050]; PGC (BioGRID) [PMID 15784253]; PGK2 (IntAct/BioGRID) [PMID 28514442, 33961781]; PGR (BIND/IntAct/BioGRID/HPRD) [PMID 12612073, 15019994, 16282588, 22396492, 26153859]; PHB1 (BioGRID) [PMID 17932104]; PHB2 (BIND/IntAct/BioGRID/HPRD) [PMID 10359819, 10938099, 12943695, 15140878, 17932104, 24051437 and 2 more]; PHC2 (IntAct/BioGRID) [PMID 31527615]; PHC3 (IntAct/BioGRID) [PMID 31527615]; PHF12 (IntAct/BioGRID) [PMID 31527615]; PHF14 (IntAct/BioGRID) [PMID 31527615]; PHF2 (IntAct/BioGRID) [PMID 31527615]; PHF3 (IntAct/BioGRID) [PMID 31527615]; PHF6 (IntAct/BioGRID) [PMID 31527615]; PHGDH (IntAct/BioGRID) [PMID 25604459, 31527615]; PHRF1 (IntAct/BioGRID) [PMID 31527615]; PI4KA (IntAct/BioGRID) [PMID 31527615]; PIAS1 (BIND/IntAct/DIP/BioGRID/HPRD) [PMID 11117529, 15666801, 31527615]; PIAS2 (BioGRID) [PMID 11117529]; PIAS3 (DIP/HPRD) [PMID 11117529]; PIEZO1 (IntAct/BioGRID) [PMID 31527615]; PIGG (IntAct/BioGRID) [PMID 31527615]; PIGK (IntAct/BioGRID) [PMID 31527615]; PIGT (IntAct/BioGRID) [PMID 31527615].
ESR1 interacts with PIK3C2A (IntAct/BioGRID) [PMID 31527615]; PIK3CA (BioGRID) [PMID 11029009, 24051437]; PIK3R1 (IntAct/DIP/BioGRID/HPRD) [PMID 11029009, 11689445, 17043237, 23065768]; PIK3R2 (BioGRID) [PMID 15020686]; PIK3R3 (HPRD) [PMID 15001646]; PIK3R5 (BIND) [PMID 15304487]; PISD (BIND) [PMID 16009131]; PKD1 (BIND) [PMID 15345050]; PKHD1 (BioGRID) [PMID 31527615]; PKP3 (BioGRID) [PMID 33731348]; PKP4 (IntAct/BioGRID) [PMID 31527615]; PLA2G7 (IntAct) [PMID 21182203]; PLCD3 (IntAct/BioGRID) [PMID 31527615]; PLEC (IntAct/BioGRID) [PMID 21182205]; PLEKHA7 (IntAct/BioGRID) [PMID 31527615]; PLEKHB1 (BIND) [PMID 15808510]; PLEKHG3 (IntAct/BioGRID) [PMID 31527615]; PLOD3 (IntAct/BioGRID) [PMID 25604459, 31527615]; PLPP2 (IntAct/BioGRID) [PMID 31527615]; PLPP6 (IntAct/BioGRID) [PMID 31527615]; PLRG1 (BioGRID) [PMID 33731348]; PLS3 (IntAct/BioGRID) [PMID 31527615]; PNISR (IntAct/BioGRID) [PMID 31527615]; PNKD (IntAct/BioGRID) [PMID 31527615]; PNKP (IntAct/BioGRID) [PMID 31527615].
ESR1 interacts with PNMT (IntAct/BioGRID) [PMID 28514442]; PNO1 (IntAct/BioGRID) [PMID 31527615]; PNPLA6 (IntAct/BioGRID) [PMID 31527615]; PNRC2 (BIND/IntAct/BioGRID/HPRD) [PMID 11574675, 15604093]; POF1B (IntAct/BioGRID) [PMID 21182205]; POLD1 (IntAct/BioGRID) [PMID 31527615]; POLDIP2 (BioGRID) [PMID 23403292]; POLR1A (IntAct/BioGRID) [PMID 31527615]; POLR1B (IntAct/BioGRID/HPRD) [PMID 11953755, 31527615]; POLR1C (IntAct/BioGRID) [PMID 31527615]; POLR1E (IntAct/BioGRID) [PMID 31527615]; POLR1F (IntAct/BioGRID) [PMID 31527615]; POLR1G (IntAct/BioGRID) [PMID 31527615]; POLR2A (IntAct/BioGRID) [PMID 16957778, 20308691, 20348541, 31527615]; POLR2B (IntAct/BioGRID) [PMID 16957778, 31527615]; POLR2C (IntAct/BioGRID) [PMID 16957778, 31527615]; POLR2D (BioGRID/HPRD) [PMID 15604093, 16957778]; POLR2E (IntAct/BioGRID) [PMID 16957778, 31527615]; POLR2F (BioGRID) [PMID 16957778]; POLR2G (BioGRID) [PMID 16957778]; POLR2H (IntAct/BioGRID) [PMID 16957778, 31527615]; POLR2I (IntAct/BioGRID) [PMID 16957778, 31527615]; POLR2J (BioGRID) [PMID 16957778]; POLR2K (BioGRID) [PMID 16957778]; POLR2L (BioGRID) [PMID 16957778].
ESR1 interacts with POLR3K (BIND) [PMID 15345050]; POLRMT (IntAct/BioGRID) [PMID 31527615]; POMGNT2 (BioGRID) [PMID 33731348]; POP1 (IntAct/BioGRID) [PMID 21182205, 31527615]; POP4 (IntAct/BioGRID) [PMID 31527615]; POP7 (IntAct/BioGRID) [PMID 31527615]; POTEE (IntAct/BioGRID) [PMID 31527615]; POU2F1 (BioGRID/HPRD) [PMID 10480874]; POU2F2 (BioGRID) [PMID 10480874]; POU4F1 (BioGRID/HPRD) [PMID 9448000]; POU4F2 (BioGRID/HPRD) [PMID 9448000]; PPAN (IntAct/BioGRID) [PMID 31527615]; PPARA (BIND) [PMID 16009131]; PPARGC1A (IntAct/BioGRID/HPRD) [PMID 10748020, 12522104, 18441008]; PPARGC1B (IntAct/BioGRID) [PMID 11854298, 17631495]; PPFIA1 (IntAct/BioGRID) [PMID 31527615]; PPFIBP1 (IntAct/BioGRID) [PMID 31527615]; PPHLN1 (IntAct/BioGRID) [PMID 31527615]; PPIA (BioGRID) [PMID 23576398]; PPIB (BioGRID) [PMID 20348541]; PPID (BioGRID) [PMID 9222609]; PPIE (IntAct/BioGRID) [PMID 31527615]; PPIL3 (IntAct/BioGRID) [PMID 31527615]; PPM1B (BioGRID) [PMID 33731348]; PPP1CA (IntAct/BioGRID) [PMID 20348541, 21182205].
ESR1 interacts with PPP1CC (IntAct/BioGRID) [PMID 17274640, 31527615]; PPP1R10 (IntAct/BioGRID) [PMID 31527615]; PPP1R12A (IntAct/BioGRID) [PMID 31527615]; PPP1R12B (IntAct/BioGRID) [PMID 31527615]; PPP1R12C (IntAct/BioGRID) [PMID 31527615]; PPP1R14C (IntAct/BioGRID) [PMID 28514442]; PPP1R18 (IntAct/BioGRID) [PMID 31527615, 34591612]; PPP1R9A (IntAct/BioGRID) [PMID 31527615]; PPP2CA (IntAct/BioGRID) [PMID 26389696, 31527615]; PPP2CB (BioGRID) [PMID 26389696, 33731348]; PPP2R1A (BioGRID) [PMID 20348541, 26389696, 33731348]; PPP2R2A (BioGRID) [PMID 33731348]; PPP2R3A (BioGRID) [PMID 26389696]; PPP2R5C (IntAct/BioGRID) [PMID 31527615]; PPP2R5E (IntAct/BioGRID) [PMID 31527615]; PPP3CC (IntAct/BioGRID) [PMID 31527615]; PPP5C (IntAct/BioGRID) [PMID 14764652]; PPP6R1 (IntAct) [PMID 25604459]; PPP6R3 (IntAct/BioGRID) [PMID 31527615]; PQBP1 (IntAct/BioGRID) [PMID 20348541, 31527615]; PRCP (BIND) [PMID 15808510]; PRDM2 (BioGRID/HPRD) [PMID 10706618, 15282304, 19746436]; PRDX2 (BioGRID) [PMID 23576398]; PRDX3 (IntAct) [PMID 25604459]; PRDX4 (IntAct/BioGRID) [PMID 31527615].
ESR1 interacts with PRDX5 (IntAct/BioGRID) [PMID 31527615]; PRDX6 (BioGRID) [PMID 23403292]; PREB (IntAct/BioGRID) [PMID 31527615]; PREX1 (IntAct/BioGRID) [PMID 31527615]; PRKACA (IntAct/BioGRID/HPRD) [PMID 9891036, 31527615]; PRKAR1A (IntAct/BioGRID) [PMID 31527615]; PRKAR2A (IntAct/BioGRID) [PMID 31527615]; PRKCSH (IntAct/BioGRID) [PMID 20348541, 25604459]; PRKCZ (BioGRID) [PMID 18313384]; PRKDC (IntAct/BioGRID) [PMID 16794079, 21182205]; PRKRA (BioGRID) [PMID 33731348]; PRMT1 (IntAct/BioGRID/HPRD) [PMID 11050077, 23403292, 31527615]; PRMT2 (BIND/IntAct/BioGRID/HPRD) [PMID 12039952, 22093364]; PRMT5 (IntAct/BioGRID) [PMID 31527615, 33731348]; PRP4K (IntAct/BioGRID) [PMID 21182205]; PRPF19 (BioGRID) [PMID 20348541, 33731348]; PRPF3 (BioGRID) [PMID 33731348]; PRPF31 (IntAct/BioGRID) [PMID 31527615, 33731348]; PRPF38A (IntAct/BioGRID) [PMID 31527615]; PRPF38B (IntAct/BioGRID) [PMID 31527615]; PRPF4 (BioGRID) [PMID 33731348]; PRPF6 (BioGRID/HPRD) [PMID 12039962, 23403292]; PRPF8 (BioGRID/HPRD) [PMID 11854298, 26487511]; PRR11 (IntAct/BioGRID) [PMID 31527615]; PRR12 (IntAct/BioGRID) [PMID 26487511, 31527615].
ESR1 interacts with PRRC2A (IntAct/BioGRID) [PMID 31527615, 33731348]; PRSS8 (BIND/IntAct/BioGRID) [PMID 15345050, 31527615]; PSCA (BIND) [PMID 15808510]; PSIP1 (IntAct/BioGRID) [PMID 21182205]; PSMB2 (IntAct/BioGRID) [PMID 31527615]; PSMB9 (IntAct/BioGRID) [PMID 16957778]; PSMC1 (IntAct/BioGRID) [PMID 25604459, 31527615]; PSMC2 (IntAct) [PMID 25604459]; PSMC3IP (IntAct/BioGRID) [PMID 25640309]; PSMC4 (IntAct) [PMID 25604459]; PSMC5 (BioGRID/HPRD) [PMID 8598193]; PSMC6 (IntAct/BioGRID) [PMID 31527615]; PSMD1 (IntAct/BioGRID) [PMID 20348541, 25604459]; PSMD2 (IntAct) [PMID 25604459]; PSMD5 (BioGRID) [PMID 23403292]; PSMG1 (BIND) [PMID 15304487, 15345050, 16009131]; PSPC1 (IntAct/BioGRID) [PMID 20348541, 31527615]; PTBP1 (BioGRID) [PMID 33731348]; PTBP3 (BioGRID) [PMID 23403292, 33731348]; PTCD1 (IntAct/BioGRID) [PMID 31527615]; PTCD3 (IntAct/BioGRID) [PMID 21182203, 31527615]; PTDSS1 (IntAct/BioGRID) [PMID 31527615]; PTEN (BioGRID) [PMID 15205473]; PTGES3 (BioGRID/HPRD) [PMID 9222609, 10207098, 18388150, 27483141]; PTMA (BioGRID) [PMID 12943695].
ESR1 interacts with PTPA (BioGRID) [PMID 23403292]; PTPN1 (IntAct/HPRD) [PMID 7539106]; PTPN13 (IntAct/BioGRID) [PMID 31527615]; PTPN4 (BIND) [PMID 15345050]; PTPN6 (IntAct/HPRD) [PMID 7539106]; PTRH1 (IntAct/BioGRID) [PMID 31527615]; PTRH2 (IntAct/BioGRID) [PMID 31527615]; PTS (BioGRID) [PMID 33731348]; PUM2 (IntAct/BioGRID) [PMID 31527615]; PUM3 (IntAct/BioGRID) [PMID 31527615]; PURA (IntAct/BioGRID) [PMID 31527615, 33731348]; PURB (IntAct/BioGRID) [PMID 31527615, 33731348]; PUSL1 (IntAct/BioGRID) [PMID 31527615]; PVT1 (BIND) [PMID 15808510]; PWP1 (IntAct/BioGRID) [PMID 31527615]; PWP2 (IntAct/BioGRID) [PMID 31527615]; PWWP2A (IntAct/BioGRID) [PMID 31527615]; PXDN (IntAct/BioGRID) [PMID 31527615]; PXN (IntAct/BioGRID) [PMID 31527615]; PYGM (BIND) [PMID 15808510]; PYM1 (IntAct/BioGRID) [PMID 31527615, 33731348]; QPCTL (IntAct/BioGRID) [PMID 31527615]; QPRT (BioGRID) [PMID 33731348]; RAB10 (IntAct/BioGRID) [PMID 31527615]; RAB11A (IntAct/BioGRID) [PMID 31527615].
ESR1 interacts with RAB11FIP1 (IntAct/BioGRID) [PMID 31527615]; RAB18 (IntAct/BioGRID) [PMID 31527615]; RAB1B (IntAct/BioGRID) [PMID 31527615]; RAB22A (IntAct/BioGRID) [PMID 31527615]; RAB34 (BIND) [PMID 15304487]; RAB5C (IntAct/BioGRID) [PMID 31527615]; RAB6B (IntAct/BioGRID) [PMID 31527615]; RABGEF1 (BioGRID) [PMID 21356307]; RABL3 (IntAct/BioGRID) [PMID 31527615]; RAC1 (IntAct/BioGRID) [PMID 31527615]; RAC3 (IntAct/BioGRID) [PMID 21217774]; RACK1 (IntAct/BioGRID) [PMID 20348541, 31527615]; RAD21 (IntAct/BioGRID) [PMID 31527615]; RAD23B (IntAct/BioGRID) [PMID 31527615]; RAD50 (BioGRID) [PMID 26487511]; RAD51 (BioGRID) [PMID 25499220]; RAI14 (IntAct/BioGRID) [PMID 31527615]; RALGAPB (IntAct/BioGRID) [PMID 31527615]; RALY (BioGRID) [PMID 23403292]; RAN (BioGRID) [PMID 22266855]; RANBP2 (IntAct/BioGRID) [PMID 31527615]; RANBP9 (BioGRID) [PMID 16595702]; RAP1A (IntAct/BioGRID) [PMID 31527615]; RAP2B (IntAct/BioGRID) [PMID 31527615]; RAP2C (IntAct/BioGRID) [PMID 31527615].
ESR1 interacts with RARA (IntAct/BioGRID/HPRD) [PMID 9717844, 20308691, 20348541, 21182205, 25303530, 25604459 and 1 more]; RARB (IntAct) [PMID 25604459]; RARG (IntAct) [PMID 25303530]; RARS1 (IntAct/BioGRID) [PMID 31527615]; RASGRP2 (BIND) [PMID 15808510]; RBBP4 (IntAct/BioGRID) [PMID 18577416, 21182205, 33731348]; RBBP5 (IntAct/BioGRID/HPRD) [PMID 16603732, 21502505, 31527615]; RBBP6 (IntAct/BioGRID) [PMID 20184719, 31527615]; RBBP7 (IntAct/BioGRID) [PMID 18577416, 21182205, 23403292, 31527615]; RBCK1 (BioGRID) [PMID 23042805, 23912458, 34094957]; RBFA (IntAct/BioGRID) [PMID 31527615]; RBFOX2 (IntAct/BioGRID/HPRD) [PMID 11875103]; RBL1 (BIND) [PMID 15808510]; RBM10 (BioGRID) [PMID 33731348]; RBM14 (IntAct/BioGRID) [PMID 21182205]; RBM15B (IntAct/BioGRID) [PMID 31527615]; RBM19 (IntAct/BioGRID) [PMID 31527615]; RBM22 (IntAct/BioGRID) [PMID 31527615]; RBM23 (BIND/IntAct/BioGRID/HPRD) [PMID 15694343, 31527615]; RBM26 (IntAct/BioGRID) [PMID 31527615]; RBM27 (IntAct/BioGRID) [PMID 31527615]; RBM28 (IntAct/BioGRID) [PMID 21182205]; RBM3 (IntAct/BioGRID) [PMID 31527615]; RBM33 (IntAct/BioGRID) [PMID 23403292, 31527615]; RBM39 (IntAct/BioGRID/HPRD) [PMID 11704680, 15694343, 21182205, 33731348].
ESR1 interacts with RBM4 (BioGRID) [PMID 23403292, 33731348]; RBM42 (IntAct/BioGRID) [PMID 31527615]; RBM4B (IntAct/BioGRID) [PMID 31527615]; RBM5 (IntAct/BioGRID) [PMID 31527615]; RBM6 (IntAct/BioGRID) [PMID 31527615]; RBM7 (IntAct/BioGRID) [PMID 31527615]; RBM8A (IntAct/BioGRID) [PMID 31527615]; RBMS1 (IntAct/BioGRID) [PMID 31527615]; RBMX (IntAct/BioGRID) [PMID 21182205]; RBMX2 (IntAct/BioGRID) [PMID 31527615]; RBX1 (BioGRID) [PMID 23770852]; RCC2 (IntAct/BioGRID) [PMID 31527615]; RCE1 (IntAct/BioGRID) [PMID 31527615]; RCL1 (IntAct/BioGRID) [PMID 31527615]; RCN2 (IntAct/BioGRID) [PMID 31527615]; RDH13 (IntAct/BioGRID) [PMID 31527615]; RDX (IntAct/BioGRID) [PMID 21182205]; RECQL5 (IntAct/BioGRID) [PMID 31527615]; REEP4 (IntAct/BioGRID) [PMID 31527615]; RELA (BIND/IntAct/BioGRID/HPRD) [PMID 7651415, 15808510, 16331275, 16497877, 17932106, 19350539 and 1 more]; REPIN1 (IntAct/BioGRID) [PMID 31527615]; REPS1 (IntAct/BioGRID) [PMID 31527615]; RET (BioGRID) [PMID 34591612]; REXO4 (IntAct/BioGRID/HPRD) [PMID 10908561, 31527615]; RFC1 (BioGRID) [PMID 33731348].
ESR1 interacts with RFC2 (IntAct/BioGRID) [PMID 31527615]; RFC5 (IntAct/BioGRID) [PMID 31527615]; RFTN1 (IntAct/BioGRID) [PMID 31527615]; RFX4 (HPRD) [PMID 10706293]; RGPD3 (IntAct/BioGRID) [PMID 31527615]; RGS11 (BioGRID) [PMID 23403292]; RGS19 (IntAct/BioGRID) [PMID 31527615]; RGS3 (HPRD) [PMID 12198596]; RHBDD2 (IntAct/BioGRID) [PMID 31527615]; RHBDF1 (BIND/IntAct/BioGRID) [PMID 15345050, 31527615]; RHOA (IntAct/BioGRID) [PMID 31527615]; RHOBTB1 (BIND) [PMID 11358960]; RHOD (IntAct/BioGRID) [PMID 31527615]; RICTOR (IntAct/BioGRID) [PMID 31527615]; RIF1 (IntAct/BioGRID) [PMID 31527615]; RIOK1 (BioGRID) [PMID 33731348]; RIOX2 (IntAct/BioGRID) [PMID 31527615]; RLIM (BioGRID/HPRD) [PMID 19117995]; RMDN3 (IntAct/BioGRID) [PMID 31527615]; RNASEH2A (HPRD) [PMID 15604093]; RNF121 (IntAct/BioGRID) [PMID 31527615]; RNF14 (HPRD) [PMID 10085091]; RNF169 (IntAct/BioGRID) [PMID 31527615]; RNF181 (BioGRID) [PMID 32973333]; RNF2 (IntAct/BioGRID) [PMID 31527615].
ESR1 interacts with RNF31 (BioGRID) [PMID 24441041]; RNF4 (BioGRID/HPRD) [PMID 9710597, 11696545]; RNF40 (BioGRID) [PMID 24441044]; RNF6 (BioGRID) [PMID 30496760]; RNGTT (IntAct/BioGRID) [PMID 31527615]; RNH1 (BioGRID) [PMID 23403292]; RPA1 (BioGRID) [PMID 23403292]; RPAP1 (BioGRID) [PMID 31527615]; RPF2 (IntAct/BioGRID) [PMID 31527615]; RPL10 (IntAct/BioGRID) [PMID 21182205, 23403292, 31527615]; RPL10A (IntAct/BioGRID) [PMID 21182205]; RPL11 (IntAct/BioGRID) [PMID 21182205]; RPL12 (IntAct/BioGRID) [PMID 21182205]; RPL13 (IntAct/BioGRID) [PMID 21182205]; RPL13A (IntAct/BioGRID) [PMID 21182205]; RPL14 (IntAct/BioGRID) [PMID 21182205]; RPL15 (IntAct) [PMID 21182205]; RPL17 (IntAct/BioGRID) [PMID 21182205]; RPL18 (IntAct/BioGRID) [PMID 20308691, 21182205]; RPL18A (IntAct/BioGRID) [PMID 21182205]; RPL19 (IntAct/BioGRID) [PMID 21182205]; RPL21 (IntAct/BioGRID) [PMID 21182205]; RPL22 (IntAct/BioGRID) [PMID 21182205]; RPL23A (IntAct/BioGRID) [PMID 21182205]; RPL24 (IntAct/BioGRID) [PMID 21182205].
ESR1 interacts with RPL27A (IntAct/BioGRID) [PMID 21182205]; RPL28 (IntAct/BioGRID) [PMID 21182205, 23403292]; RPL29 (IntAct/BioGRID) [PMID 21182205]; RPL3 (IntAct/BioGRID) [PMID 21182205]; RPL32 (IntAct/BioGRID) [PMID 31527615]; RPL34 (IntAct/BioGRID) [PMID 35140242]; RPL35A (IntAct/BioGRID) [PMID 31527615]; RPL36 (IntAct/BioGRID) [PMID 21182205, 31527615]; RPL36A (IntAct/BioGRID) [PMID 21182205]; RPL36AL (IntAct/BioGRID) [PMID 21182203, 21182205, 31527615]; RPL37A (IntAct/BioGRID) [PMID 21182205, 31527615]; RPL38 (IntAct/BioGRID) [PMID 31527615]; RPL39P5 (IntAct) [PMID 31527615]; RPL4 (IntAct/BioGRID) [PMID 21182205]; RPL5 (IntAct/BioGRID) [PMID 21182205]; RPL6 (IntAct/BioGRID) [PMID 21182205]; RPL7 (IntAct/BioGRID) [PMID 20308691, 21182205]; RPL7A (IntAct/BioGRID) [PMID 20308691, 21182205]; RPL7L1 (IntAct/BioGRID) [PMID 31527615]; RPL8 (IntAct/BioGRID) [PMID 21182205, 26487511]; RPL9 (IntAct/BioGRID) [PMID 20348541, 21182205]; RPL9P7 (IntAct/BioGRID) [PMID 20348541, 21182205]; RPL9P8 (IntAct/BioGRID) [PMID 20348541, 21182205]; RPLP0 (IntAct/BioGRID) [PMID 20308691, 21182203, 21182205, 25604459]; RPLP0P6 (IntAct) [PMID 21182203, 25604459].
ESR1 interacts with RPN1 (IntAct/BioGRID) [PMID 21182205, 33731348]; RPN2 (IntAct/BioGRID) [PMID 21182205]; RPP30 (IntAct/BioGRID) [PMID 31527615]; RPP38 (IntAct/BioGRID) [PMID 31527615]; RPP40 (IntAct/BioGRID) [PMID 31527615]; RPRM (BIND) [PMID 15345050]; RPS11 (IntAct) [PMID 21182203]; RPS12 (IntAct/BioGRID) [PMID 21182205, 25604459]; RPS13 (IntAct/BioGRID) [PMID 21182205]; RPS14 (IntAct/BioGRID) [PMID 21182205, 25604459]; RPS15 (IntAct/BioGRID) [PMID 31527615]; RPS15A (IntAct/BioGRID) [PMID 21182205, 31527615]; RPS16 (IntAct/BioGRID) [PMID 21182205]; RPS17 (IntAct/BioGRID) [PMID 31527615]; RPS18 (IntAct/BioGRID) [PMID 21182203, 21182205]; RPS2 (IntAct/BioGRID) [PMID 21182205]; RPS20 (IntAct/BioGRID) [PMID 21182203, 21182205]; RPS21 (IntAct/BioGRID) [PMID 31527615]; RPS23 (IntAct/BioGRID) [PMID 21182205]; RPS24 (IntAct/BioGRID) [PMID 21182205]; RPS26 (IntAct/BioGRID) [PMID 21182205, 25604459, 31527615]; RPS26P11 (IntAct) [PMID 25604459]; RPS27 (BioGRID) [PMID 23403292]; RPS27A (DIP/BioGRID) [PMID 17392432, 33731348]; RPS27L (IntAct/BioGRID) [PMID 31527615].
ESR1 interacts with RPS28 (IntAct/BioGRID) [PMID 31527615]; RPS29 (IntAct/BioGRID) [PMID 31527615]; RPS3 (IntAct/BioGRID) [PMID 21182205]; RPS3A (IntAct/BioGRID) [PMID 21182205]; RPS4X (IntAct/BioGRID) [PMID 20308691, 21182203, 21182205, 25604459]; RPS5 (IntAct) [PMID 25604459]; RPS6 (IntAct/BioGRID) [PMID 21182205]; RPS6KA1 (BioGRID/HPRD) [PMID 9528769, 12093745]; RPS6KA3 (BioGRID/HPRD) [PMID 11432835, 11507039]; RPS8 (IntAct/BioGRID) [PMID 20308691, 21182205]; RPS9 (IntAct/BioGRID) [PMID 20308691, 21182205]; RPSA (IntAct/BioGRID) [PMID 21182205, 31527615]; RPTOR (BioGRID) [PMID 26522726]; RPUSD3 (IntAct/BioGRID) [PMID 31527615]; RRAS (IntAct/BioGRID) [PMID 31527615]; RRBP1 (BioGRID) [PMID 33731348]; RRM1 (BIND) [PMID 15808510]; RRM2B (BIND) [PMID 15808510]; RRP1 (IntAct/BioGRID) [PMID 31527615]; RRP12 (IntAct/BioGRID) [PMID 21182205, 31527615]; RRP15 (IntAct/BioGRID) [PMID 31527615]; RRP1B (IntAct/BioGRID) [PMID 21182205, 31527615]; RRP7A (IntAct/BioGRID) [PMID 31527615]; RRP8 (IntAct/BioGRID) [PMID 31527615]; RRP9 (IntAct/BioGRID) [PMID 31527615].
ESR1 interacts with RRS1 (IntAct/BioGRID) [PMID 31527615]; RSBN1 (IntAct/BioGRID) [PMID 31527615, 33731348]; RSBN1L (IntAct/BioGRID) [PMID 31527615]; RSL1D1 (IntAct/BioGRID) [PMID 21182205]; RSRC1 (IntAct/BioGRID) [PMID 31527615]; RSRC2 (IntAct/BioGRID) [PMID 31527615]; RTCB (IntAct/BioGRID) [PMID 20348541, 31527615]; RTRAF (IntAct/BioGRID) [PMID 31527615]; RUFY1 (BioGRID) [PMID 33961781]; RUVBL1 (IntAct/BioGRID) [PMID 21182205]; RUVBL2 (IntAct/BioGRID) [PMID 21182205, 25604459]; RXRA (BioGRID/HPRD) [PMID 9717844, 23403292]; S100A10 (IntAct/BioGRID) [PMID 31527615]; S100A7 (IntAct/BioGRID) [PMID 21182205]; S100A8 (IntAct/BioGRID) [PMID 21182205, 25604459]; SAFB (BioGRID/HPRD) [PMID 10707955, 15066997, 21527249]; SAFB2 (IntAct/BioGRID/HPRD) [PMID 12660241]; SAMD1 (IntAct/BioGRID) [PMID 31527615]; SAMD4B (IntAct/BioGRID) [PMID 31527615]; SAMM50 (IntAct/BioGRID) [PMID 34591612]; SAP30BP (IntAct/BioGRID) [PMID 31527615]; SARNP (BioGRID) [PMID 20348541]; SARS2 (BioGRID) [PMID 20348541]; SART3 (IntAct/BioGRID) [PMID 23403292, 31527615, 33731348]; SASH1 (BioGRID) [PMID 26389696].
ESR1 interacts with SBF1 (IntAct/BioGRID) [PMID 31527615]; SCAF1 (IntAct/BioGRID) [PMID 31527615]; SCAF11 (IntAct/BioGRID) [PMID 31527615]; SCAF4 (IntAct/BioGRID) [PMID 31527615]; SCAF8 (IntAct/BioGRID) [PMID 31527615]; SCARA5 (BIND) [PMID 15808510]; SCD (IntAct/BioGRID) [PMID 31527615]; SCML2 (IntAct/BioGRID) [PMID 31527615]; SCOC (IntAct/BioGRID) [PMID 31527615]; SCYL2 (IntAct/BioGRID) [PMID 21182205, 33731348]; SDAD1 (IntAct/BioGRID) [PMID 31527615]; SDC1 (IntAct/BioGRID) [PMID 31527615]; SDC4 (IntAct/BioGRID) [PMID 31527615]; SDCBP (IntAct/BioGRID) [PMID 31527615]; SDHA (IntAct/BioGRID) [PMID 31527615]; SEC13 (IntAct/BioGRID) [PMID 31527615]; SEC16A (IntAct) [PMID 25604459]; SEC22B (IntAct) [PMID 25604459]; SEC24B (IntAct/BioGRID) [PMID 31527615]; SEC61B (IntAct/BioGRID) [PMID 21182205]; SEC63 (IntAct/BioGRID) [PMID 31527615]; SEL1L (IntAct/BioGRID) [PMID 31527615]; SEMA3B (BioGRID) [PMID 33731348]; SEMA3C (IntAct/BioGRID) [PMID 31527615]; SEMA4C (IntAct/BioGRID) [PMID 31527615].